Organism: Rattus norvegicus
Source: Gene Ontology annotations
Aspect: biological process
Evidence codes: ISO sequence orthology; ISS sequence or structural similarity

Genes annotated directly (2):
- Tfap2a (transcription factor AP-2 alpha): involved in, ISS; ISO
- Six3 (SIX homeobox 3): involved in, ISO

GO term: optic vesicle morphogenesis
The developmental process pertaining to the formation and shaping of the optic vesicle. This process begins with the specific processes that contribute to the appearance of the vesicle and ends when the vesicle has evaginated. The optic vesicle is the evagination of neurectoderm that precedes formation of the optic cup.
Identifier: GO:0003404
Parent terms: is a embryonic morphogenesis; is a tissue morphogenesis; part of embryonic camera-type eye morphogenesis
